Transcription factor: ZNF449 (zinc finger protein 449)
Species: Homo sapiens
Database: ChEA3, Enrichr query co-occurrence library
Content: the 300 genes that most often appear with the factor in gene lists submitted for enrichment analysis

Co-occurring genes (299):
EGR1, NCOA3, COLEC11, CREBRF, PXDN, TSC22D3, CHIC1, LCOR, PCDHB16, PDPK1, TXNIP, HOOK2, CCN2, KLHL24, DMTF1, JUN, CLK4, ZBTB41, ZBTB33, TMEM47, HECA, FOS, WSB1, CTDSP2, LRIG1,
HHAT, BHLHE40, CXCL10, RPS6KA3, ATRX, OGT, CADPS2, PNISR, ZNF292, PRKCSH, ZNF711, ZMAT1, LUC7L3, TP53INP1, ZNF25, ARRDC3, CDKN1A, RRM2B, SESTD1, ABCA1, BTG2, FZD9, VEGFA, GNPDA1, ZNF75D,
NUPR1, DUSP6, DDR2, MELTF, KLF4, SMARCA1, SLC7A11, THOC2, VSIG2, CAPRIN2, DPYSL2, TTC14, PDK4, DDIT4, VLDLR, GDF15, PGAP1, STAG2, SLC38A1, ARHGAP42, CASK, ARMCX3, BCLAF3, CCNG2, RORA,
DOCK11, TBC1D8B, SREK1, DUSP12, ATF3, MAP1B, PHIP, PIK3R1, ZMAT3, DNAJB4, PLPP3, CHD9, MORC4, EEA1, RICTOR, COL3A1, CHD6, PHC3, ZNF91, POLI, SERPINB8, GABARAPL1, CREBZF, XIAP, OSER1,
SMIM29, ANXA1, GADD45B, UBR3, ZBTB10, HCFC2, CELSR1, ARHGAP12, ZNF280C, BBX, BAZ2B, INSL6, ASNS, SYTL2, AHI1, SLFN5, ETV5, SULF2, CITED2, B3GNT2, MEF2C, TRPS1, PABIR2, TAOK1, SENP7,
ELK4, CHAC1, PIGU, SNX16, INTS6L, ACSL4, SESN1, FEM1C, UBASH3A, SMAD7, DMXL1, LAMC1, HOOK1, FGFR1, UACA, G2E3, GPX8, ADD3, IVNS1ABP, RECK, POLR1G, PRSS23, PSD3, DLEC1, SLC5A3,
KLF12, EFNA2, CBX4, ARID5B, SLC2A3, PGM2L1, CCND1, MAOA, ENPP5, SLC35G1, ZDBF2, NKTR, XRN1, MAP3K2, ARL4C, HNRNPU, THBS1, IFT80, PLEKHA1, SLC25A36, DDX3X, MBNL2, LONP1, MXI1, ZNF12,
NREP, ZC3H6, RBAK, KLHL13, NUFIP2, PRKAA1, NDRG1, USP25, BRWD1, CCNT2, ID1, MIGA1, SESN3, POPDC1, E2F7, PIK3IP1, SOX9, PDCD4, HECTD2, ENAH, YOD1, RND3, HEY1, PHF6, PHLDA1,
YPEL2, HBP1, ZFP36L1, TENT4A, AKAP11, ANKRD12, IFIT3, ZMYM2, PPIP5K2, PLAG1, ITPR1, KLHL42, RSF1, MTUS1, JMJD1C, RHOB, TGFBI, SRCAP, TNRC6B, ZBTB20, TCF7L2, PTGR3, ZBED5, FMO4, MBNL1,
MCM2, CPEB2, CCND2, TMTC3, BPTF, JMY, F2R, IL6ST, H1-0, BCL6, EDEM3, TENT5C, KLHL15, RLIM, ZSWIM6, ID4, RARB, DUSP5, DST, PCMTD1, SERTAD4, USP53, GBP2, IFI44, CDK6,
INSIG1, UBN2, EPS8, GADD45A, CUL4B, ARID4A, TBL1XR1, NEGR1, SKIL, AGO4, IDS, AHR, SOX4, NR1D2, ALCAM, IER3, PSAT1, ZNF275, JUNB, IGFBP5, CPA4, NFIB, CD36, ZFHX3, TGFBR2,
HELZ, AXIN2, ATXN1, LPP, ZNF83, FANCA, SOCS3, BMPR2, BCL2, SLC40A1, TINAGL1, VPS13C, MYO5A, ATP11C, CEP290, P4HA2, ZNF33A, MRTFA, LRIG2, CHEK2, MTX3, IRF9, NRIP1, HBEGF
